# Colon_Lacroix05_114genes

Organism: Homo sapiens
Source: GeneSigDB
Tissue: Colon
Study organism: Human
Platform: Custom cDNA Array
Source paper: PMID 15972966, TableS2a1

Supplementary table S2A: N/T+ set Genes selected by ANOVA test  at p<0.01 performed for each of the 1859 filtered genes comparing FTC positive for PAX8-PPAR? translocation with normal tissues. The 116 differentially expressed genes corresponding to the ?N/T+ set? are reported in this table. The variation column represents the tumoral gene expression level in comparison with normal tissues

Genes (76):
ABCC3 ACAA1 ADGRG2 AMIGO2 ANGPTL1 ANGPTL4 AQP7 ATP10B BBC3 C1R C7 CA12 CCL21 CHIA CLDN1 CXCL2 DCN DGAT2 DLEC1 DNASE1L2 DPP4 DPYSL3 ECM1 EDIL3 ENO3
ENPP1 EPB41L3 ESM1 FBLN2 FBN1 FBP1 FGD3 FGL2 GADD45G GAS1 GBP1 GDF5 GEM H1-2 HBB KIF5C KLF2 LRP4 LUM MLF1 MME MRC2 MST1R MT1H MUC15
MYCL NELL2 NFE2L3 NMB NPC2 NRCAM NRG1 PAPLN PCP4 PGM5 PIWIL1 PLA2R1 PPARG PTTG1 PTTG2 SELE SLC19A1 SMOC2 SPON2 TFF3 TGFA TNFRSF11B TNFRSF21 TRPV6 XK
ZFPM2
